Organism: Drosophila melanogaster
Source: FlyEnrichr library GO Biological Process GeneRIF
Set type: genes linked to the term through PubMed papers that mention both

Genes (16):
- scb (scab)
- Socs36E (Suppressor of cytokine signaling at 36E)
- NetA (Netrin-A)
- NetB (Netrin-B)
- kug (kugelei)
- br (broad)
- Lar (Leukocyte-antigen-related-like)
- spn-A (spindle A)
- Stat92E (Signal-transducer and activator of transcription protein at 92E)
- if (inflated)
- spn-B (spindle B)
- Ptp61F (Protein tyrosine phosphatase 61F)
- chic (chickadee)
- apt (apontic)
- twf (twinfilin)
- brm (brahma)

Gene list: ovarian follicle cell migration (GO:0007297)
